SmB
Drosophila melanogaster, FlyEnrichr library WikiPathways 2018

Set type: genes taking part in a curated pathway

Genes (27):
CG6015 Cpsf160 Prp8 Doa bai CstF50 Clp Prp4k CG10375 U4-U6-60K hrg Syp Cpsf73 snRNP-U1-70K Spt5 Spx holn1 x16 Dim1 SmE SmD3 pea SmF mle Srrm1
Polr2A Spf45
